Set: positive regulation by host of viral transcription
Species: Homo sapiens
Database: Harmonizome dataset GO Biological Process Annotations 2023
Description: Any process is which a host organism activates or increases the frequency, rate or extent of viral transcription, the synthesis of either RNA on a template of DNA or DNA on a template of RNA. (Gene Ontology, GO_0043923)
Link: http://amigo.geneontology.org/amigo/term/GO_0043923
Set type: biological process
Association: gene-biological process associations from curated gene annotations
Measurement: association by literature curation

Genes (17):
LEF1, EP300, JUN, NUCKS1, ZNF639, TAF11, SNW1, SMARCB1, CDK9, CTDP1, PSG1, SMARCA4, CCNT1, TFAP4, CHD1, RRP1B, HPN
